# ZNF444 (zinc finger protein 444)

Organism: Homo sapiens
Source: ChEA3 tissue library, osteoblast
Content: genes co-expressed with the factor in samples of this tissue

Co-expressed genes (300):
APBA3, TMUB2, ZNF580, SPSB3, ZFTRAF1, ABHD17A, WBP1, CTC-260F20.3, DLG4, CHKB-CPT1B, ATG4B, PCED1A, CTU1, BBC3, ING5, ARHGEF25, TRMT2A, GYPC, DNAJC4, CHST7, PGS1, ANKRD13D, AKAP8L, CEBPB, UBALD1,
CDK10, TRABD, CTD-2576F9.1, YPEL3, FBXO44, TRIP10, NME3, GRAMD1A, BAX, NIPAL4, SLC22A17, XPC, MIB2, TMEM259, EVA1B, GATD1, NSUN5P2, NR2F6, AC234582.2, WASH7P, ABTB1, TYMP, CPT1B, TRIM56, PRICKLE4,
SIX5, CCS, PNPLA2, PIDD1, MTA1, IL32, TJAP1, ABHD8, ARMC12, HEXD, DNASE1, WASH6P, LRRC24, PLEKHH3, CITED4, INO80B, PBX2, DNM1, INTS11, RNF44, ACBD4, SH2B1, MAP2K7, SNRNP70, CIMAP1B,
PABPN1, POLR3E, FZD2, CEL, HOXC12, IRF2BPL, QTRT1, ROM1, SHFL, BICRA, CNNM1, RING1, RGL3, GGA1, YJU2B, U2AF1L4, STRA6, ZNF358, TMEM42, MAMDC2, CHCHD10, UCN, SAFB2, PLCD3, C8orf82,
ZFPM1, ARID3A, INO80E, CPT1C, IFITM3, OBSCN, SLC5A2, HIF3A, OBSL1, CLASRP, JUND, AVIL, ZNF316, MARCHF10, MYLKP1, RPL36A-HNRNPH2, PIGQ, SLC25A28, SLC25A34, ZNF579, SLC26A6, ZNF76, SHROOM1, PCDH8P1, TNFRSF10C,
CST3, EXD3, ZNF775, ACSS1, POLL, IP6K2, KLC4, WHAMM, PPP1R35, SOCS1, TLE5, WASH3P, CYB5A, SGSM3, MYPOP, SELENOO, CSPG4P5, TCEA2, CYBC1, ELF3, IER5, ADGRA2, TP53I13, UQCRFS1P1, SALL1,
GNPTG, PISD, CHST2, TMEM205, CASP1, HAGHL, LDB1, LMTK3, CEBPD, MED29, SSPOP, ANO4, RBCK1, FOXO4, RCCD1, PLA2G4B, KIFC2, DMWD, FBRSL1, ISL2, WRAP73, CICP27, ATG16L2, SCNN1D, IRS2,
TLE1, STK11, PHLDB3, AGRN, MAOA, BCRP1, TRIR, AC234582.1, JAK3, HDAC10, CSF1, PRELID3A, SFRP1, ARAP3, ANTKMT, BMF, RRAS, COL7A1, ARRDC1, CLDN7, MST1P2, AGTRAP, SYNGAP1, ZBTB16, HSPB1,
TOP3B, SH3BP2, SMPD3, PRRT3, PRR5, AGAP3, MEN1, CRTC1, RAB24, TMEM216, CBARP, SAA1, SCRIB, ZNF219, NECAB3, USF2, BTN3A2, TEN1-CDK3, CD82, CCDC102A, PDLIM1, SLC75A1, UNC13D, AP000347.4, METTL25B,
DOC2A, HSF1, CAPN10, CLIC6, KMT5C, AADACL4, ZSWIM4, POM121L1P, PTK2B, RP11-15E1.6, AUP1, MAP4K2, PRSS59P, DUS1L, CD79B, MARK4, MIR1915HG, LPIN3, DYRK1B, RAB11B, HDAC7, WASH2P, ZNF414, PHF1, ZNF865,
OGFR, SMARCC2, ADHFE1, NECTIN2, SOX12, CFAP126, ADM, CTD-2021A8.2, NR1H3, SYNGR2, ISCU, KRT8P48, HSD17B1, EPS8L2, BEX3, TMUB1, SORBS1, TNFSF12, RNASEK-C17orf49, TBKBP1, FAM229A, NYNRIN, RP4-725G10.3, TEPSIN, TMEM198B,
S1PR3, FOXF1, LY6E, ZNRF2P1, DPH1, GALT, GRIN3B, JOSD2, TAF10, RFNG, TMEM35B, RELB, PSORS1C1, NOP53, IFI6, MIA-RAB4B, CHN1, MAP3K12, OR7E4P, UBXN11, GPR137, DAB1, SLC10A6, FIZ1, BTN3A1
